# SGK2 (serum/glucocorticoid regulated kinase 2)

Organism: Homo sapiens
Source: KEA3, BioGRID 2021 library
Content: binding partners from BioGRID

Interacting proteins (20):
- APP (amyloid beta precursor protein)
- CCT3 (chaperonin containing TCP1 subunit 3)
- CCT4 (chaperonin containing TCP1 subunit 4)
- CCT5 (chaperonin containing TCP1 subunit 5)
- CCT6A (chaperonin containing TCP1 subunit 6A)
- CCT7 (chaperonin containing TCP1 subunit 7)
- CCT8 (chaperonin containing TCP1 subunit 8)
- DAPK1 (death associated protein kinase 1)
- DDX5 (DEAD-box helicase 5)
- FKBP5 (FKBP prolyl isomerase 5)
- HIRIP3 (HIRA interacting protein 3)
- HNRNPL (heterogeneous nuclear ribonucleoprotein L)
- HSP90AA1 (heat shock protein 90 alpha family class A member 1)
- IL3RA (interleukin 3 receptor subunit alpha)
- ILF3 (interleukin enhancer binding factor 3)
- NEDD4 (NEDD4 E3 ubiquitin protein ligase)
- NEDD4L (NEDD4 like E3 ubiquitin protein ligase)
- PMM2 (phosphomannomutase 2)
- TCP1 (t-complex 1)
- TPT1 (tumor protein, translationally-controlled 1)
